microRNA set: GO0007184 smad protein import into nucleus
Species: Mus musculus
Database: miEAA, miRWalk GO mature

microRNAs (6):
mmu-miR-122-5p, mmu-miR-124-3p, mmu-miR-16-5p, mmu-miR-24-3p, mmu-miR-26a-5p, mmu-miR-29b-3p
